Organism: Homo sapiens
Source: ChEA3 tissue library, other lower GI
Content: genes co-expressed with the factor in samples of this tissue

Co-expressed genes (300):
CLDND1, TIPARP, MCL1, SLC7A6, EOGT, NFIL3, SLC19A2, AIDA, ZFAND5, CNOT8, RHOU, PPTC7, SERINC3, IL1R1, MAP3K8, SDCBP, PTPN12, SLC22A3, UBE2J1, NFE2L2, ETV3, UBQLN1, PRKAA1, ETF1, RAB10,
YWHAG, TRAK2, RHOQ, PTPN11, CDV3, KCTD9, CCDC71L, RAPH1, PPP1R15B, UBE2D3, UGP2, SLC38A2, FHIP2A, CDC50A, TMED2, RAB5A, RAB6A, PPP2CB, YWHAZ, TP53INP1, PAQR3, CSGALNACT2, HIGD1A, B3GNT2, CAPZA1,
DDX3X, HIPK3, ZMPSTE24, PITPNB, ACTR3, SERINC1, ERRFI1, YPEL5, CTSO, ATP6AP2, MTMR10, ZBTB21, FOSL2, SEPTIN10, FBXL3, PPP3R1, GABRR2, SLC71A1, TRAM1, RAB12, ELOVL5, PDCD6IP, SELENOF, MEF2A, NIPAL2,
ZC3H7A, BNIP2, GNA13, CAPZA2, GPCPD1, PTP4A1, OGA, RNF11, RNF145, OSGIN2, MFSD1, NAA50, ABI1, UAP1, WTAP, GNAI1, TBC1D15, PPP3CB, SLC66A3, IKZF5, AGO4, WDR26, CLDN12, CMPK1, C6orf120,
PTGES3P1, ZBTB1, SLC9D1, ARF6, PIK3R1, PICALM, BTBD1, SLC71A2, TMEM181, NT5C2, CHST11, ZNF655, HIF1A, PRKAR1A, SOAT1, LYSMD3, RP13-104F24.1, ZEB1, RANBP9, DIPK1A, VAMP7, AP1G1, CCDC50, RABGGTB, SH3GLB1,
DLD, STRAP, CLIP4, CLIC4, MTMR6, MORF4L2, RBL2, FAM8A1, CALM2P2, RCBTB1, USP9YP21, ITM2B, ARL8B, PAFAH1B1, TMED5, KLF11, IGIP, RNF139, UHMK1, WWTR1, RBMS1, IL13RA1, SARAF, GOLT1B, LIG4,
NDFIP1, DDX5, ATL3, RRM2P3, RAP1B, PYURF, UBL3, EIF4E3, KLHL2, EXOC8, BPNT2, SLC36A4, HNRNPH2, LONRF1, YPEL2, SHC4, MMGT1, EPS15, ADAM9, PPP1CB, SYPL1, NPEPPS, HECA, ORMDL1, ADSS2,
CH507-9B2.9, TMX3, TWF1, STX12, SS18, CYB5D1, CTD-2331H12.5, TRAF5, MAPK6, RAB1A, RP11-488L18.4, SACM1L, SLC35B3, MARCHF5, PURB, UBA3, HMGN4, GBE1, UBE2G1, ANTXR2, SLC25A12, TP53INP2, ELK4, STON1, ATAD1,
RAB14, OSMR, ZNF25, GOLGA6L5P, ACER3, IGSF10, TBCEL, GALNT13, RP11-114F3.5, CD46, CREBL2, ZXDB, FAM120A, RNF146, CAPRIN1, ZNF449, RBM18, ARPC5, TRAPPC6B, UBE2D1, TNKS2, KIFBP, GOLGA8N, RP11-537E18.1, ENTPD4,
OTUD1, KLHL42, MOSPD2, FBXW2, VAMP3, SHLD2, NECAP1, SUPT7L, CPOX, PPP4R1L, PHF10, RNF19A, IVNS1ABP, BTN3A3, PRDM10, NCK1, USP12, XBP1P1, TBK1, USO1, USPL1, MYSM1, NCOA3, OXSR1, CREBZF,
FCHO2, STXBP3, TOR1AIP1, ANGPTL5, CHUK, RIN2, VAMP4, PPM1B, GLCCI1, TMEM87B, EGLN1, SLC35A5, RIMOC1, AFF1, SEL1L, FAM20B, VPS26A, UBP1, TRPC1, RC3H2, SPART, AZI2, RAP1A, PLPP6, MOB1B,
PRPS1P2, ZHX1, SRSF6, ADAM17, ACTR2, CLK1, BICRAL, POLR2M, SAMD4A, LMBRD1, AC069282.6, SPMIP3, BMAL1, SLC25A46, C10orf88, FBXO32, AUH, FAM199X, PABIR1, MIS12, EDEM1, SNTB2, BTBD3, CMAHP, C2CD5

Transcription factor: KLF9 (KLF transcription factor 9)
